Organism: Homo sapiens
Source: CellMarker 2.0
Tissue: Stomach
Condition: Gastric cancer

Marker genes (3):
- BIRC5 (baculoviral IAP repeat containing 5): experiment (PMID 32685004)
- CDK1 (cyclin dependent kinase 1): experiment (PMID 32685004)
- MKI67 (marker of proliferation Ki-67): experiment (PMID 32685004)

Cell type: Cancer cell, Stomach, Gastric cancer
Cell Ontology: CL:0001064
Papers: Nuclear MYH9-induced CTNNB1 transcription, targeted by staurosporin, promotes gastric cancer cell anoikis resistance and metastasis. Theranostics 2020 (PMID 32685004)
